# CACNA2D2

Organism: Homo sapiens
Source: Enrichr library BioPlex 2017
Set type: proteins that physically interact with the named protein or belong to its complex
Resource: http://bioplex.hms.harvard.edu/

Genes (12):
INSL5 PTCH1 RNASE13 SCGB1D4 PKD1L1-AS1 TMEM25 PTPRK DEFA1 PON2 BTNL8 SCGB1D1 PNLIPRP1
